adult GABAergic neuron
Drosophila melanogaster, Alliance of Genome Resources curated wild-type expression

Any GABAergic neuron of the adult.

Identifier: FBbt:00058207
Parent terms: is a GABAergic neuron; is a adult neuron
Child terms with annotated genes: lamina monopolar neuron L3 (5); lamina monopolar neuron L4 (12); T2 neuron (2); T3 neuron (2); centrifugal neuron C2 (6); centrifugal neuron C3 (5); medulla intrinsic neuron Mi4 (6); medulla intrinsic neuron Mi10 (2); transmedullary neuron Tm3 (8); transmedullary neuron Tm4 (6); transmedullary Y neuron TmY9 (4); medulla tangential neuron Mt1 (1); medulla tangential neuron Mt11 (1); lobula tangential neuron LT6 (2); lobula columnar neuron LC5 (1); mushroom body dorsal paired medial cell (6); GABAergic local interneuron of the adult antennal lobe (7); adult ellipsoid body R-neuron (19); adult lateral fan-shaped body tangential-protocerebrum neuron ExFl2 (2); transmedullary Y neuron TmY15 (1); adult GABAergic doublesex AbN neuron (1); adult antennal lobe projection neuron VA1v vPN (3); adult antennal lobe projection neuron DA1 vPN (4); adult mushroom body anterior paired lateral cell (1); proximal medullary amacrine neuron Pm3 (2); distal medullary amacrine neuron Dm10 (2); adult fruitless aSP-k (female) neuron (1); medulla non-directional M6 local neuron 2 (1); medulla non-directional M6 local neuron 3 (1); adult fruitless vPR9 neuron (1); proximal medullary amacrine neuron Pm4 (1); adult IN27X002 neuron (1)

Genes expressed here (3):
- Gad1 (Glutamic acid decarboxylase 1): (adult stage, in situ reporter) PMID:37782557; (adult stage, in situ reporter) PMID:38360946
- Lim3 (Lim3): (adult stage, in situ reporter) PMID:31939737
- VGAT (Vesicular GABA Transporter): (adult stage, in situ reporter) PMID:36692370

Further genes annotated to more specific terms (68):
SLC5A11 bsh DIP-epsilon GluClalpha nAChRalpha5 DIP-eta Optix Alp4 hth nAChRbeta1 Dop1R1 dac ey VAChT 5-HT2A Hn amn AstA-R1 nAChRalpha7 CG2162 Sxl drk dsx Chi FMRFa
cv-c nAChRalpha4 5-HT7 DIP-delta Nmdar2 fru Delta ccb ChAT vvl DIP-beta DIP-theta NetA mbl VGlut oc ap Sema1a Wnt4 Dll Poxn Lim1 Ddc NetB kra
Ten-a D 5-HT1A GABA-B-R2 pdm3 ort Lcch3 PyK hec CG42458 DIP-gamma AstA gcm lilli nan Rdl ftz ct
